protein post-translational transfer of dolichol-linked oligosaccharide
Drosophila melanogaster, Gene Ontology annotations

A N-linked protein glycosylation process in which the preassembled dolichol-linked oligosaccharide precursor is transfered co-translationally to an asparagine residue within the motif Asn-X-Ser/Thr of the target protein. This is mediated by the OSTB complex.

Identifier: GO:0180057
Synonyms: protein N-linked glycosylation via asparagine, post-translational; protein N-linked glycosylation via asparagine, posttranslational; protein posttranslational transfer of dolichol-linked oligosaccharide
Parent terms: is a glycoprotein biosynthetic process; part of protein N-linked glycosylation
Aspect: biological process
Evidence codes: ISS sequence or structural similarity

Genes annotated directly (1):
- Stt3B (Catalytic subunit 3B of the oligosaccharyltransferase complex): involved in, ISS
